microRNA set: regulation of phosphorylation (GO:0042325)
Species: Homo sapiens
Database: miEAA, GO Annotations indirect mature

microRNAs (121):
hsa-miR-302e, hsa-miR-661, hsa-miR-623, hsa-miR-8085, hsa-miR-4708-3p, hsa-let-7b-5p, hsa-miR-92a-3p, hsa-miR-19b-1-5p, hsa-miR-200c-3p, hsa-miR-30c-1-3p, hsa-miR-4766-3p, hsa-miR-519c-3p, hsa-miR-3184-5p, hsa-miR-503-3p, hsa-miR-766-3p, hsa-miR-124-3p, hsa-miR-384, hsa-miR-29a-5p, hsa-miR-5000-5p, hsa-miR-103a-3p, hsa-miR-6512-3p, hsa-miR-1265, hsa-miR-3944-5p, hsa-miR-218-5p, hsa-miR-3180-5p,
hsa-miR-192-5p, hsa-miR-508-5p, hsa-miR-183-5p, hsa-miR-4486, hsa-miR-107, hsa-miR-6878-5p, hsa-miR-6720-5p, hsa-miR-19b-2-5p, hsa-miR-30c-2-3p, hsa-miR-3178, hsa-miR-222-3p, hsa-miR-4755-5p, hsa-miR-520b-3p, hsa-miR-8065, hsa-miR-6813-5p, hsa-miR-548p, hsa-miR-3685, hsa-miR-337-3p, hsa-miR-34a-5p, hsa-miR-3613-3p, hsa-miR-6788-5p, hsa-miR-145-5p, hsa-miR-1260b, hsa-miR-548ao-5p, hsa-miR-1-3p,
hsa-miR-5585-5p, hsa-miR-4307, hsa-miR-6871-5p, hsa-miR-21-5p, hsa-miR-451a, hsa-miR-429, hsa-miR-548aj-5p, hsa-miR-562, hsa-miR-6501-3p, hsa-miR-548g-5p, hsa-miR-583, hsa-miR-24-3p, hsa-miR-148a-3p, hsa-miR-935, hsa-miR-151a-3p, hsa-miR-6849-3p, hsa-miR-4760-3p, hsa-miR-2681-5p, hsa-miR-182-5p, hsa-miR-484, hsa-miR-3942-3p, hsa-miR-155-5p, hsa-miR-372-3p, hsa-miR-423-5p, hsa-miR-939-3p,
hsa-miR-199a-5p, hsa-miR-4793-3p, hsa-miR-4668-5p, hsa-miR-610, hsa-miR-302a-3p, hsa-miR-193b-3p, hsa-miR-373-3p, hsa-miR-4268, hsa-miR-302d-3p, hsa-miR-93-3p, hsa-miR-500b-3p, hsa-miR-520d-3p, hsa-miR-302b-3p, hsa-miR-202-5p, hsa-miR-520e-3p, hsa-miR-519a-3p, hsa-miR-5195-3p, hsa-miR-520a-3p, hsa-miR-6085, hsa-miR-200b-3p, hsa-miR-519b-3p, hsa-miR-4283, hsa-miR-197-3p, hsa-miR-4252, hsa-miR-340-5p,
hsa-miR-302c-3p, hsa-miR-6814-5p, hsa-miR-335-5p, hsa-miR-497-5p, hsa-miR-215-5p, hsa-miR-19a-5p, hsa-miR-520c-3p, hsa-miR-31-5p, hsa-miR-548ax, hsa-miR-655-3p, hsa-miR-548x-5p, hsa-miR-7703, hsa-miR-503-5p, hsa-miR-548f-5p, hsa-miR-6731-5p, hsa-miR-374c-5p, hsa-miR-5006-3p, hsa-miR-7-5p, hsa-miR-6802-3p, hsa-miR-2052, hsa-miR-1914-5p
